Organism: Homo sapiens
Source: Gene Ontology annotations
Aspect: biological process
Evidence codes: IEA electronic annotation; ISS sequence or structural similarity

Genes annotated directly (2):
- SIX3 (SIX homeobox 3): involved in, ISS; IEA
- TMEM79 (transmembrane protein 79): involved in, ISS; IEA

Further genes annotated to more specific terms (2):
NKX6-1, RFX3

GO term: epithelial cell maturation
The developmental process, independent of morphogenetic (shape) change, that is required for an epithelial cell to attain its fully functional state. An epithelial cell is a cell usually found in a two-dimensional sheet with a free surface.
Identifier: GO:0002070
Parent terms: is a cell maturation; part of epithelial cell development
Child terms with annotated genes: type B pancreatic cell maturation (2)
